Diamond-Blackfan anemia 9
Xenopus tropicalis, Alliance of Genome Resources disease annotations

A Diamond-Blackfan anemia that has material basis in heterozygous mutation in the RPS10 gene on chromosome 6p21.31.

Identifier: DOID:0111884
Synonyms: DBA9; RPS10-related Diamond-Blackfan anemia
Parent terms: is a autosomal dominant disease; is a Diamond-Blackfan anemia
Evidence codes: IEA electronic annotation

Associated genes (1):
- rps10 (ribosomal protein S10): implicated via orthology, IEA based on RPS10 (Hsa)
